humeral sclerosis
Homo sapiens, Harmonizome dataset GWASdb SNP-Phenotype Associations

Link: http://jjwanglab.org/gwasdb/gwasdb2/gwasdb2/go_trait/HP:0003881
Set type: phenotype
Association: gene-phenotype associations by manual GWAS curation
Measurement: genetic association by data aggregation from genome-wide association and other genetic association studies

Genes (365):
HLA-DRA, IL23R, STAT4, TSBP1, LPP, ATG16L1, NOTCH4, TNXB, BLTP1, OTUD3, ATXN2, ITGAM, HLA-DPA1, ERBB3, BAG6, TAP2, MCCD1, CARINH, HLA-F-AS1, EHMT2, CLEC16A, HLA-DMB, C2, NAA25, CD58,
NKX2-3, ETS1, CTSH, HLA-DQA2, HLA-DQB2, HLA-DRB4, IL13, EVI5, TAGAP, ZGPAT, CFB, TRAF1, TNFRSF1A, TNFSF14, AHI1, TNPO3, LACC1, BTNL2, PUS10, TNIP1, HLA-DQA1, TNFAIP3, GSDMB, CEP43, MST1,
MMEL1, BACH2, GLIS3, ANKRD55, CD86, SIRPG, IL2RA, HLA-DMA, CCR6, CD69, IFIH1, PRKD2, CYP24A1, METTL1, CDSN, PSORS1C1, POU5F1, CTLA4, CBLB, STAT3, SP140, PTPN2, TNFSF15, TCF19, SLC30A7,
KIF1B, BANK1, RNF5, BRD2, NCOA5, SPRED2, PPT2, CDKAL1, ZMIZ1, STAT2, LOC100506459, ITLN1, JAZF1, INAVA, ATXN2L, AGAP2, HORMAD2, SBNO2, DHX16, ICOSLG, AGER, TIMMDC1, MALT1, CD247, CD6,
IGF2, PHRF1, DKKL1, MAPK1, ZNF767P, SKAP2, ICOS, RNASEL, HLA-DPB1, PXK, PLEK, PVT1, ARHGAP31, CD40, CLECL1, CD226, SPATA2, MPV17L2, MERTK, C6orf15, ADAD1, SLC15A2, UBASH3A, BATF, CIMAP1B,
IL7R, CTNNA3, MLANA, ZFP90, LOC100506047, SLC44A4, IL17REL, MACIR, FAM107A, HLA-F, RPS6KB1, KCNMA1, ZBTB46, MANBA, SOX5, PRRC2A, HSPA1L, WHR1, MGAT5, EPS15L1, SKIC2, HCG22, HACE1, PRKRA, SPEF2,
LOC100294145, NELFE, SAE1, AK5, SUMF1, MSH5, MPHOSPH9, MYNN, SNHG28, TMEM39A, CLSTN2, SYK, GRB10, ARHGEF10, GPC5, PVR, ZNF433, KIF21B, VAV2, TRIM31, KANK1, MUCL3, LINC01551, ASAP1, PDZRN4,
CSMD1, LEKR1, NDFIP1, DNAJB11, RAPGEF5, RPL5, RREB1, RELN, FCRL3, NRXN1, MOG, C1GALT1, ALPK2, TRIM2, EGFL6, CHST12, PLCL2, NLRP11, CARMIL1, SLC24A3, TIAM1, TOGARAM2, TLL1, PCSK5, YWHAG,
MET, AXDND1, OPCML, TG, KPNB1, IL12A, LOC100506023, NCKAP5, GPR75-ASB3, SAMD12, VTI1A, POPDC3, POU2F3, FHIT, DDX39B, IMMP2L, HSDL1, ETV6, CDH18, PCDH7, DYSF, DIPK1A, ELMO1, ERBB4, PHACTR2,
HS6ST3, TRIM10, HDAC9, SDCBP2, NXN, TBC1D4, CLDN14, RNF213, PARD3B, TNKS, SMAD3, EFNA5, APBB1IP, MCTP2, CNDP2, GRM7, DGKQ, DPPA2, PKIA, HEMK1, RBMS3, CCHCR1, MAML3, GATC, CYFIP1,
NKAIN2, ALDH1A2, EVA1A, HSD17B2, CD300A, ZNF423, NSD1, CASK, COL27A1, SLIT3, NPHS2, DENND1A, ERG, TGFBR3, LRRC4C, PSORS1C2, ANKRD26P3, GRIK1, NRG1, GALNT17, CTNND2, STX8, E2F5, MAGEB10, TNP2,
RBFOX1, TRAPPC9, ST6GALNAC3, LOC388210, CACNA2D1, CPVL, MUC22, PTCHD1-AS, CPE, KSR2, ARHGEF12, CADM2, MUC21, SYN3, ZBTB20, CRACD, CPNE4, AACS, RIN2, BABAM2, ARHGEF3, TRIM26, ASB3, APOM, DNAAF4,
A2ML1, PLXNA2, CNTN6, ROBO2, OSBP2, NCF4, IL6, EPHA6, SFSWAP, LOC158435, RPS6KA1, ARHGAP17, PPP3CA, ZFP69, IL7, RAB3B, HNRNPLL, RRP1B, ALK, ARMC9, GFI1, AGBL1, KDM4C, TSPAN16, IRAK2,
GRIK4, GIMAP1-GIMAP5, DSCAML1, NOL10, TENM4, CENPM, AGPAT1, CHODL, RSPO2, NPAS3, C1QB, SUSD3, DOCK2, SORBS2, CADPS2, FBXO32, USP8, HPGDS, DNM3, LRRK1, UNC5B, PTGER3, CTNNA2, ICAM3, PDZD2,
CDH11, TTYH2, IL12RB2, HAPLN1, COL25A1, PAK5, TAFA1, MXD1, HDGFL3, DIAPH1, CYB5B, LOC440600, KLRB1, DSCAM, STK39
